Organism: Rattus norvegicus
Source: Alliance of Genome Resources disease annotations
Evidence codes: IEA electronic annotation

Associated genes (1):
- Necap1 (NECAP endocytosis associated 1): implicated via orthology, IEA based on NECAP1 (Hsa)

Disease: developmental and epileptic encephalopathy 21
A developmental and epileptic encephalopathy characterized by onset in the first months of life by intractable seizures and severely impaired psychomotor development that has material basis in homozygous or compound heterozygous mutation in the NECAP1 gene on chromosome 12p13.
Identifier: DOID:0080443
Synonyms: DEE21; early infantile epileptic encephalopathy 21; EIEE21; NECAP1-RELATED DISORDER
Parent terms: is a early infantile epileptic encephalopathy; is a autosomal recessive disease; is a developmental and epileptic encephalopathy
